Organism: Rattus norvegicus
Source: miEAA, miRWalk GO mature

microRNAs (16):
- rno-miR-290
- rno-miR-23a-3p
- rno-miR-322-5p
- rno-miR-16-5p
- rno-miR-140-3p
- rno-miR-195-5p
- rno-miR-328a-3p
- rno-miR-324-5p
- rno-let-7d-3p
- rno-miR-15b-5p
- rno-miR-382-5p
- rno-let-7d
- rno-miR-181b-5p
- rno-miR-7a-5p
- rno-miR-23b-3p
- rno-miR-214-3p

microRNA set: GO0005525 gtp binding
